# CCCUACU

Organism: Mus musculus
Source: miEAA, miRBase Seed family mature

microRNAs (1):
mmu-miR-7653-3p
